Organism: Homo sapiens
Source: miEAA, miRWalk GO mature

microRNAs (2):
hsa-miR-335-5p, hsa-miR-26b-5p

microRNA set: GO0019864 igg binding
